GO term: phospholipase binding
Species: Gallus gallus
Database: Gene Ontology annotations
Description: Binding to a phospholipase.
Identifier: GO:0043274
Parent terms: is a enzyme binding
Aspect: molecular function
Evidence codes: IEA electronic annotation

Genes annotated directly: enables, IEA (9):
BANK1, DGKQ, FYN, LCK, LMNB1, PARK2, PLA2R1, SRC, SRSF3
